Organism: Homo sapiens
Source: Harmonizome dataset Reactome Pathways 2024
Set type: pathway
Association: protein-pathway associations from curated pathways
Measurement: association by literature curation

Genes (25):
CREBBP, DLGAP5, EP300, FABP7, HES1, HES5, HEY1, HEY2, HEYL, IKZF1, KAT2A, KAT2B, MAML1, MAML2, MAML3, MAMLD1, NOTCH1, NOTCH3, PBX1, PLXND1, PTCRA, RBPJ, SNW1, STAT1, WWC1

Set: NOTCH3 Intracellular Domain Regulates Transcription
Link: https://reactome.org/PathwayBrowser/#/R-HSA-9013508
